Organism: Mus musculus
Source: PathWhiz, Enrichment Map gene sets
Note: members projected from human orthologs

Genes (21):
Acat2, Cyp51, Dhcr24, Ebp, Fdft1, Fdps, Ggps1, Hmgcr, Hsd17b7, Idi1, Lipa, Lss, Msmo1, Mvd, Mvk, Nsdhl, Pmvk, Sc5d, Soat1, Sqle, Tm7sf2

Pathway: Zoledronate Action Pathway
Identifier: PW000270
